ZNF681 (zinc finger protein 681)
Homo sapiens, ChEA3 tissue library, retina

Content: genes co-expressed with the factor in samples of this tissue

Co-expressed genes (300):
RP11-722G7.1, ZFP82, ZNF566, CEP76, ZNF74, NUDT10, DMC1, ZNF440, HNRNPH1P2, MTCO2P27, NCOR1P1, GPR139, RP11-167N4.5, SLC25A5P5, TCP11X1, PARP11, CTC-459F4.6, HSPE1P16, ZNF761, TEKT3, SLC6A19, NPIPB6, RP1-92C4.1, WDR88, RP11-572C15.3,
RP11-345E19.2, RIOK3P1, RP11-168P6.2, RP3-388N15.2, AKAP17BP, XAGE2, RNGTTP1, KCNH4, RP11-728K20.1, ZNF17, POLR3GP2, TRPV5, PTGES3P4, RP11-566K19.5, LY6G6C, SSX4, SSX4B, RAD52, RP11-284B18.3, CTD-2561J22.1, OR5AK4P, AC092159.1, UBE2HP1, SLC7A9, CTD-2049O17.1,
RP11-266I3.7, AC023491.2, SPACA5, DNAJA1P6, CTD-2126E3.5, RP11-386M24.1, RP4-816N1.8, OR5D18, AC004019.10, OR8D4, RP11-211N8.6, OR2L3, SOFU1, ASTL, C19orf84, LRRC53, PCMTD1P1, MTND4LP22, RP11-490D19.8, RP11-397G17.1, SLC35F3, RP5-836E8.1, ZNF345, SYF2P1, RP11-172C16.4,
MTND4P26, SOCS5P2, FOLH1, RP5-964H19.2, RP11-46I8.1, VN1R87P, KRTAP13-1, MYO5BP1, CTD-2160D9.1, RP11-471G13.2, RP11-114H24.2, B3GNT2P1, HSPE1P14, GPR156, RP3-393B19.1, AC007238.1, RP13-157F18.2, BNIP3P41, DDX6P1, HDGFL1, HSD3BP1, BNIP3P32, RPL31P33, RP11-955H22.2, RP11-817O13.1,
GGT2P, KLK1, CYP4F62P, RP11-468N14.09, CTD-2561J22.3, BNIP3P35, RP11-314A15.2, C11orf21, OR13F1, DPP3P1, TAAR2, CHRNA9, HNRNPA3P2, RP3-358H7.1, S100Z, BTG4P1, REG1B, AOC4P, GAPDHP53, IGLV2-33, RP11-169K19.1, OR5F2P, RPEP2, PRAMEF32P, RP13-210D15.8,
MTND3P17, RP11-613F22.7, CDX2, RP11-289I10.3, OR8U1, CTD-2117L12.3, OR2Q1P, RP11-388E23.4, RP11-1036E20.7, MRPS18BP2, RP11-72M10.2, AC079395.1, VN1R7P, OR51A2, MIPEPP2, RP11-486M3.2, RP4-633H17.2, RP11-132M7.2, KLF3P2, PRKACG, OR8H2, RP11-294L11.1, OR7E5P, RP11-178C3.7, IGKJ3,
TXNP7, AC007969.4, HMGB3P27, RP11-417L14.1, RP3-455H14.1, ADGRE3, RP11-152F13.10, ADAM6, MTND6P12, OR4R2P, RP11-472E5.3, OR10X1, RP11-557C9.3, GPM6BP3, CTD-2353N24.1, SLC20A1P1, SS18L2P2, AP000351.13, RP11-548K12.1, HMGB3P5, RPSAP64, TRAV15, RP5-964H19.4, CLDN25, RP11-758I14.2,
ELK1P1, DEFB112, IGKV1D-33, HAUS4P1, CTC-457E21.5, MTCYBP8, RP11-576N17.4, RP11-405F3.2, SRRM1P2, LINC03052, CSTP2, RP11-341A22.1, RPSAP34, RP5-884M20.4, RP11-568J23.7, ERVW-2, IGHD3-16, RAB9BP1, MTND1P33, AC106883.1, CYP2A7P1, CTD-2282P23.1, FKBP4P8, OR4K5, IGHV1OR15-9,
OR4A46P, RP11-483E23.7, KRTAP4-5, RP11-95P2.4, DPH3P2, OR11H2, RP11-191A15.4, MTCO2P20, SLC9A3P2, RP11-192C21.3, CFHR5, RPSAP62, RP11-750I4.2, OR5D14, IGLV10-67, UBE2V1P11, PDE4DIPP1, IGHV3-63, FABP12P1, VN1R66P, MTND3P5, OR4C15, RP11-395A23.1, GS1-600G8.4, OR7E105P,
MAPRE1P3, RP11-101K23.1, RP11-560A7.1, CCNB1IP1P3, TRBV9, RP11-212J19.1, RP1-215K18.4, ZNF677, ADAM20P3, OR10D3, OR10H1, RP11-483E23.9, IGKV1OR2-2, FAM166AP3, FKBP4P2, SNRPGP11, PHACTR2P1, IGLL4P, TRMT112P1, OR51A4, CTD-2319I12.9, OR6P1, CTD-2314B22.2, RP3-455E7.1, OR7E46P,
TAAR9, C16orf46, RP11-459O16.7, OR5BN2P, RP11-88E18.1, RP11-831F12.3, OR5G1P, CUBNP2, RP1-43O17.1, SNRPGP6, RP3-359N14.1, HMGB3P17, AC016561.1, EEF1GP6, ATP8A2P3, AWAT1, API5P2, ARL2BPP7, Z95114.7, IGKV1D-37, FRG2IP, RP4-775C13.1, MTND1P18, RP11-32B5.2, DUSP5P2,
AC013269.5, TTC24, OR10H5, AL662852.1, AL929561.1, BX248413.1, CR388407.1, CR547123.1, CR933783.1, RP11-259P15.1, RP11-393B14.2, RP11-149F8.4, REXO1L8P, AC019097.7, MARK2P11, RP11-453N3.7, RP5-937E21.1, CD200R1L, RP11-298E10.1, POM121L8P, OR4X1, SEPTIN12, HNRNPA1P65, IGBP1P5, TEX56P
